# cellular response to acid chemical (GO:0071229)

Organism: Mus musculus
Source: miEAA, GO Annotations indirect mature

microRNAs (12):
mmu-let-7d-5p, mmu-miR-124-3p, mmu-miR-1a-3p, mmu-miR-206-3p, mmu-miR-224-5p, mmu-miR-30a-5p, mmu-miR-30d-5p, mmu-miR-34b-5p, mmu-miR-381-3p, mmu-miR-452-5p, mmu-miR-495-3p, mmu-miR-5101
